Organism: Homo sapiens
Source: Harmonizome dataset Rummagene Transcription Factor Associations 2026
Set type: transcription factor
Association: gene-transcription factor associations from automated text-mining of biomedical literature
Measurement: association by text-mining

Genes (31):
CEP120, EEA1, LAP3, GDAP1, MCM8, FAM168A, INSYN2B, ADGRV1, SNX18, INPP5F, RNF121, NOP14, VPS50, NPTN, GFOD2, NUDT21, COL1A1, ZGRF1, TK1, IL7R, GPT2, RCOR1, ATG101, ZNF672, UBE2R2,
ODR4, MEGF8, PRDX5, ARL4A, MED28, CCDC91

Set: PMC12103066-FEBS-292-2688-s001.pdf-38-ENSG00000184939_ZFP90
Study: PMC12103066
